Organism: Homo sapiens
Source: Rat Genome Database disease ontology annotations
Evidence codes: EXP inferred from experiment

Genes annotated directly (1):
- IFNB1 (interferon beta 1): EXP from CTD PMID:15990972

Disease: amelanotic melanoma
An unpigmented malignant melanoma. It is an anaplastic melanoma consisting of cells derived from melanoblasts but not forming melanin. (Dorland, 27th ed; Stedman, 25th ed)
Identifier: DOID:4359
Synonyms: amelanotic melanomas
Parent terms: is a melanoma
